Organism: Rattus norvegicus
Source: Gene Ontology annotations
Aspect: biological process
Evidence codes: IBA biological aspect of ancestor; IEA electronic annotation; ISO sequence orthology; ISS sequence or structural similarity

Genes annotated directly (10):
- Adgrl2 (adhesion G protein-coupled receptor L2): involved in, ISS; ISO
- Adgrl3 (adhesion G protein-coupled receptor L3): involved in, ISS; ISO
- Clstn3 (calsyntenin 3): involved in, ISS; ISO
- Cntnap2 (contactin associated protein 2): involved in, ISO
- Grid2 (glutamate ionotropic receptor delta type subunit 2): involved in, IEA; ISO
- Lrrc4 (leucine rich repeat containing 4): acts upstream of or within, ISO | involved in, IBA
- Nlgn1 (neuroligin 1): involved in, ISO
- Nptn (neuroplastin): acts upstream of or within, ISO
- Plxnb2 (plexin B2): involved in, IEA; ISO
- Srgap2 (SLIT-ROBO Rho GTPase activating protein 2): involved in, IEA; ISO

Further genes annotated to more specific terms (14):
- C1ql2 (complement C1q like 2)
- C1ql3 (complement C1q like 3)
- Csmd2 (CUB and Sushi multiple domains 2)
- Nlgn2 (neuroligin 2)
- Nptx1 (neuronal pentraxin 1)
- Nrxn1 (neurexin 1)
- Nrxn2 (neurexin 2)
- Nrxn3 (neurexin 3)
- Ntrk3 (neurotrophic receptor tyrosine kinase 3)
- Pten (phosphatase and tensin homolog)
- Reln (reelin)
- Shank3 (SH3 and multiple ankyrin repeat domains 3)
- Slitrk3 (SLIT and NTRK-like family, member 3)
- Zdhhc12 (zDHHC palmitoyltransferase 12)

GO term: excitatory synapse assembly
The aggregation, arrangement and bonding together of a set of components to form an excitatory synapse.
Identifier: GO:1904861
Synonyms: excitatory synapse formation
Parent terms: is a synapse assembly
Child terms with annotated genes: postsynaptic density assembly (14)
